enzyme regulator activity
Xenopus tropicalis, Gene Ontology annotations

A molecular function regulator that modulates a catalytic activity.

Identifier: GO:0030234
Synonyms: catalytic regulator activity; enzyme modulator
Parent terms: is a molecular function regulator activity
Child terms with annotated genes: enzyme inhibitor activity (236); enzyme activator activity (331); cyclase regulator activity (11); kinase regulator activity (129); phosphatase regulator activity (62); ornithine decarboxylase regulator activity (3); cysteine-type endopeptidase regulator activity involved in apoptotic process (10); ligase regulator activity (1); ubiquitin-protein transferase regulator activity (5); nucleoside-triphosphatase regulator activity (398); peptidase regulator activity (171); methyltransferase regulator activity (1)
Aspect: molecular function
Further genes annotated only to more specific terms: 838
Evidence codes: IBA biological aspect of ancestor; IEA electronic annotation; ISS sequence or structural similarity

Genes annotated directly (3):
- rab3gap2 (RAB3 GTPase activating non-catalytic protein subunit 2): contributes to, IBA
- mat2b (methionine adenosyltransferase 2 non-catalytic beta subunit): enables, ISS
- dpm2 (dolichyl-phosphate mannosyltransferase polypeptide 2, regulatory subunit): enables, IEA; IBA

Genes annotated directly: enables, IEA (10):
- psmd1 (proteasome 26S subunit, non-ATPase 1)
- psmd2 (proteasome 26S subunit ubiquitin receptor, non-ATPase 2)
- psmd3 (proteasome 26S subunit, non-ATPase 3)
- rgn (regucalcin)
- sbf1 (SET binding factor 1)
- sbf2 (SET binding factor 2)
- sln (sarcolipin)
- sln.2 (sarcolipin gene 2)
- trib1 (tribbles pseudokinase 1)
- xiap (X-linked inhibitor of apoptosis)

Genes annotated directly: enables, IBA (8):
- cox6a1 (cytochrome c oxidase subunit 6A1)
- cox6a2 (cytochrome c oxidase subunit VIa polypeptide 2)
- LOC100492758 (thyroid adenoma-associated protein homolog)
- prpsap1 (phosphoribosyl pyrophosphate synthetase-associated protein 1)
- actr5 (ARP5 actin related protein 5 homolog)
- scg5 (secretogranin V)
- prpsap2 (phosphoribosyl pyrophosphate synthetase-associated protein 2)
- thada (THADA, armadillo repeat containing)
